mitochondrial ADP transmembrane transport
Caenorhabditis elegans, Gene Ontology annotations

The process in which ADP is transported across a mitochondrial membrane, into or out of the mitochondrion.

Identifier: GO:0140021
Parent terms: is a ADP transport; is a purine-containing compound transmembrane transport; is a nucleotide transmembrane transport
Aspect: biological process
Evidence codes: IEA electronic annotation

Genes annotated directly: involved in, IEA (8):
ant-1.1, ant-1.2, ant-1.3, ant-1.4, C47E12.2, dif-1, F25B4.7, R07E3.4
